Spectramide
Homo sapiens, Probes & Drugs

Targets (6):
- DRD1 (dopamine receptor D1): biochemical pActivity 5.73
- ADRA1A (adrenoceptor alpha 1A): biochemical pActivity 7.21
- DRD2 (dopamine receptor D2): biochemical pActivity 9.78
- CHRM2 (cholinergic receptor muscarinic 2): biochemical pActivity 6.96
- SLC6A3 (solute carrier family 6 member 3): biochemical pActivity 6.68
- HTR2A (5-hydroxytryptamine receptor 2A): biochemical pActivity 5.75
